# ZNF772 (zinc finger protein 772)

Organism: Homo sapiens
Source: ChEA3 tissue library, colon
Content: genes co-expressed with the factor in samples of this tissue

Co-expressed genes (300):
RICTOR, ZNF260, CYP20A1, ZNF605, ZNF566, ZSCAN12, ULK2, WDR7, INTS6, HELZ, TMEM17, CCDC127, SBF2, ZNF570, ZNF525, KCNE4, RNF115, ANGEL2, CPLANE1, KANSL1L, HOOK3, MAP3K15, POLK, MIGA1, KIAA0825,
NAV3, FBXL4, DTWD1, PAPOLG, ZBTB37, ZNF548, LRCH3, SYNPO2L, ZNF791, PEAK1, MTMR9, FAAP24, SRGAP2C, ZNF470, LIX1L, PLEKHM3, ZNF134, ZNF283, HYCC1, FAM204A, ZNF677, ERCC4, ZNF614, WDR35, ZNF264,
PCYT1B, ZNF347, RRP8, GPR155, ZNF766, ZNF540, CLASP1, ZC3H6, CHMP1B2P, GPALPP1, ZNF441, DENND6A, ARL10, KATNAL1, ZNF850, SFT2D2, LIMS3, ZNF551, YAF2, ZNF549, ZNF383, AP3B2, USP33, RAB11FIP2, ZNF506,
BCAS3, MPP4, SCAI, TFDP2, TMEM182, ZNF665, SERAC1, ZNF426, ZFP14, ZNF765, SEPTIN7P2, TAOK1, DNAL1, ABCB5, PIK3C3, AGO3, ZNF345, EVI5, ZNF490, HOMER2, IRGQ, PDE8B, ZNF8, KCTD18, ZNF788P,
FAR2P3, ZNF615, SLC47A1, ZNF529, PCDHGA6, FBXL2, VGLL3, ZFP30, EPB41L4A, EFHB, YIPF4, BTBD8, SLC60A2, TET1, CCDC88A, MYO9A, KRABD5, TYW5, WDFY3, KCNB1, SHPRH, ZNF250, RIC1, SLC16A12, PYGO1,
GNB4, HELB, ZNF66, KCNAB3, ZNF253, ATF7IP, ZNF891, SPMIP5, NAV1, C8orf34, TERF1, FRG2C, WHAMMP3, RNF217, DUSP19, USP49, FER1L5, RP11-47I22.4, AAK1, MPV17L, MAB21L3, ZNF776, ICA1L, ZNF780B, TRIM59,
PRDM5, NPHP3, ZNF611, ZNF93, ACVR2A, OPRD1, ZNF532, BAZ2B, CC2D2A, ATXN2, CBR4, SYN3, SNX27, RBSN, ZNF674, ARID1B, ZNF567, ZNF585B, FBXL20, ALG10B, KPNA5, ZFP82, KLHL35, TANC2, ZNF620,
KIAA1328, RBM20, LRRC37A9P, CCNH, CDC20B, DHX8, CLIP1, ADAMTSL3, CCDC8, EPG5, ST3GAL2, USP24, SMAD2, RP11-10O17.1, ZNF571, ZNF583, ZNF175, ZNF527, ZNF639, NF1, ABRAXAS1, TMEM116, LRIG2, SVOP, ZNF160,
ASTN2, PCNX4, RYR3, LRP2BP, FSIP2, SECISBP2L, GOLGA8R, CCDC142, RPS6KA5, PPIP5K2, TTC28, PDS5B, ZNF101, EFCAB13, RBMS3, C5AR2, ATM, CFAP54, INKA2, AKT3, RP11-176H8.1, NGF, MYCBP2, GON4L, RP11-536C10.3,
XPNPEP3, TMEM212, ZFYVE16, PCDHGB8P, ZNF248, NEDD4, ATP9B, FDXACB1, CCDC163, RP11-382A20.3, CLASP2, KBTBD2, SCAF11, ATP6V0A2, ZDHHC17, XKR4, FLG2, ABCA6, HTN3, ZNF738, ZNF419, CACNB2, PRR3, PGM5P2, RP11-586D19.1,
STXBP4, TMEM45A, GABPB2, USP34, CCDC90B, MLANA, TOR1AIP2, ZNF594, ODF2L, ZDBF2, MGA, ZNF969P, DPY19L3, ZBTB25, DPY19L2P2, FRRS1L, NHLRC2, ZNF542P, AP4S1, RP11-648O15.1, RFTN2, AC156455.2, DNAJC18, SCLT1, ZNF154,
HOGA1, TMEM192, ZNF519, COLEC12, ZNF793, RP11-252A24.2, ZNF623, BLOC1S6, CEP170P1, KHDRBS3, DLEU1, CCDC150, CA6, CTC-539A10.7, TBC1D32, LRMDA, ZNF141, ZNF140, ZNF652, FAM153CP, AL023806.1, RP11-307A17.2, TTBK2, WDPCP, RP11-44D5.1
